# antimonite secondary active transmembrane transporter activity

Organism: Pseudomonas aeruginosa PAO1
Source: Gene Ontology annotations
Aspect: molecular function
Evidence codes: IBA biological aspect of ancestor

Enables the transfer of antimonite from one side of a membrane to the other, up its concentration gradient. The transporter binds the solute and undergoes a series of conformational changes. Transport works equally well in either direction and is driven by a chemiosmotic source of energy. Secondary active transporters include symporters and antiporters.

Genes annotated directly (1):
- arsB (arsenite-antimonite efflux pump ArsB): enables, IBA

Identifier: GO:0042960
Parent terms: is a antimonite transmembrane transporter activity; is a secondary active transmembrane transporter activity
